Gene list: MKN45
Species: Homo sapiens
Database: Harmonizome dataset Sanger Dependency Map Cancer Cell Line Proteomics
Description: Human gastric adenocarcinoma, established from the poorly differentiated adenocarcinoma of the stomach (medullary type) of a 62-year-old woman. (Experimental Factor Ontology, EFO_0002832)
Link: https://cellmodelpassports.sanger.ac.uk/passports/SIDM00247
Set type: cell line
Association: gene-cell line associations by differential expression of genes across cell lines
Measurement: protein expression by mass spectrometry

Higher abundance (96):
COA4, PTPRE, CD55, EXOSC6, HDAC1, GALNT1, GPT2, SNRPB, TIMCC, COX19, RNY3P9, TMED4, VCPIP1, TMED10, ASL, PEX3, IL13RA1, TSPAN13, MCDR3, LSM4, TXNDC12, KRT2, CEACAM5, POF1B, NHP2,
AKAP1, LOC442389, AGR2, HYOU1, ZDHHC20, MYCBP, USP7, CHORDC1, TSPAN3, PDZD11, BAP1, NOP2, SUMF1, AKAP8, SDHAF3, APLP2, KRI1, TMEM176B, ZNHIT3, POLR1C, TOP1, ANKRD22, CDKN2AIP, MET, BRCC3,
MCCC2, KAT8, ARRDC1, MTA1, LRP10, CDC42, TSLIG2, ITM2B, CSTB, EI24, NDUFAB1, S100A4, TUSC2, TES, RAB8A, STX10, BICD2, SLC12A2, CENPB, HADH, NOP10, MCU, GMDS, EXOSC4, APP,
DNAJC3, FAM3C, SLIT1, PRKAR2A, PTPRJ, PAK1, TUFM, RHOA, ITM2C, SPRR1A, LGR4, RAB21, SNRPD2, RNF149, CTSC, TMEM59, BAIAP2L1, LARP1B, ADGRE5, BRI3BP, MID1

Lower abundance (96):
- ARL6IP6 (ARF like GTPase 6 interacting protein 6)
- FSAF1 (40S small subunit processome assembly factor 1)
- TXNIP (thioredoxin interacting protein)
- GNG5 (G protein subunit gamma 5)
- GK (glycerol kinase)
- LRRC37A5P (leucine rich repeat containing 37 member A5, pseudogene)
- ARFGAP3 (ARF GTPase activating protein 3)
- LAMB2 (laminin subunit beta 2)
- USF2 (upstream transcription factor 2, c-fos interacting)
- TMEM263 (transmembrane protein 263)
- FLNC (filamin C)
- TRIM24 (tripartite motif containing 24)
- GEMIN4 (gem nuclear organelle associated protein 4)
- CAPZA1 (capping actin protein of muscle Z-line subunit alpha 1)
- MAP7D1 (MAP7 domain containing 1)
- TFAP2A (transcription factor AP-2 alpha)
- TTK (TTK protein kinase)
- RPP25L (ribonuclease P/MRP subunit p25 like)
- FTH1 (ferritin heavy chain 1)
- SLC12A4 (solute carrier family 12 member 4)
- CDK5R2 (cyclin dependent kinase 5 regulatory subunit 2)
- THSD7A (thrombospondin type 1 domain containing 7A)
- CFL2 (cofilin 2)
- GSTA3 (glutathione S-transferase alpha 3)
- SLC9D1 (solute carrier family 9 member D1)
- MLST8 (MTOR associated protein MLST8)
- BTD (biotinidase)
- DPYSL4 (dihydropyrimidinase like 4)
- DPF2 (double PHD fingers 2)
- FBRS (fibrosin)
- CDC16 (cell division cycle 16)
- NOCT (nocturnin)
- RANBP10 (RAN binding protein 10)
- COASY (Coenzyme A synthase)
- MNAT1 (MNAT1 component of CDK activating kinase)
- PTK7 (protein tyrosine kinase 7 (inactive))
- HJURP (Holliday junction recognition protein)
- ARF5 (ARF GTPase 5)
- CUL1 (cullin 1)
- PET100 (PET100 cytochrome c oxidase chaperone)
- AP2A2 (adaptor related protein complex 2 subunit alpha 2)
- TUBA8 (tubulin alpha 8)
- ZFTRAF1 (zinc finger TRAF-type and ring finger containing 1)
- MCRIP2 (MAPK regulated corepressor interacting protein 2)
- PDLIM2 (PDZ and LIM domain 2)
- PRMT3 (protein arginine methyltransferase 3)
- PLXND1 (plexin D1)
- TRAF3IP3 (TRAF3 interacting protein 3)
- H6PD (hexose-6-phosphate dehydrogenase/glucose 1-dehydrogenase)
- TRIM21 (tripartite motif containing 21)
- RAP1GDS1 (Rap1 GTPase-GDP dissociation stimulator 1)
- MOV10 (Mov10 RNA helicase)
- QPCTL (glutaminyl-peptide cyclotransferase like)
- UNC119 (unc-119 lipid binding chaperone)
- AUH (AU RNA binding methylglutaconyl-CoA hydratase)
- NRP1 (neuropilin 1)
- AMDHD2 (amidohydrolase domain containing 2)
- BCOR (BCL6 corepressor)
- CPNE2 (copine 2)
- RBX1 (ring-box 1)
- AIRIM (AFG2 interacting ribosome maturation factor)
- WFS1 (wolframin ER transmembrane glycoprotein)
- B3GAT3 (beta-1,3-glucuronyltransferase 3)
- MTND2P3 (MT-ND2 pseudogene 3)
- TMEM33 (transmembrane protein 33)
- SLC30A9 (solute carrier family 30 member 9)
- BOLA1 (bolA family member 1)
- CEP131 (centrosomal protein 131)
- SHC1 (SHC adaptor protein 1)
- PPP2R1B (protein phosphatase 2 scaffold subunit Abeta)
- MGAT4B (alpha-1,3-mannosyl-glycoprotein 4-beta-N-acetylglucosaminyltransferase B)
- FGFRL1 (fibroblast growth factor receptor like 1)
- CLCN7 (Cl-/H+ antiporter 7)
- MVK (mevalonate kinase)
- LOC105376613 (uncharacterized LOC105376613)
- FLYWCH2 (FLYWCH family member 2)
- ENPP1 (ectonucleotide pyrophosphatase/phosphodiesterase 1)
- KIF1C (kinesin family member 1C)
- TBC1D5 (TBC1 domain family member 5)
- TADA3 (transcriptional adaptor 3)
- C1orf198 (chromosome 1 open reading frame 198)
- ERICH1 (glutamate rich 1)
- AMPD2 (adenosine monophosphate deaminase 2)
- PPP6C (protein phosphatase 6 catalytic subunit)
- TGM3 (transglutaminase 3)
- ARID1A (AT-rich interaction domain 1A)
- QKI (QKI, KH domain containing RNA binding)
- RHOB (ras homolog family member B)
- CHID1 (chitinase domain containing 1)
- DRAP1 (DR1 associated protein 1)
- LRP1 (LDL receptor related protein 1)
- STAG1 (STAG1 cohesin complex component)
- UQCR10 (ubiquinol-cytochrome c reductase, complex III subunit X)
- RNF25 (ring finger protein 25)
- PHRF1 (PHD and ring finger domains 1)
- BEX4 (brain expressed X-linked 4)
